GO term: integrin alpha6-beta1 complex
Species: Gallus gallus
Database: Gene Ontology annotations
Description: An integrin complex that comprises one alpha6 subunit and one beta1 subunit.
Identifier: GO:0034675
Synonyms: alpha6-beta1 integrin complex; VLA-6 complex
Parent terms: is a integrin complex
Aspect: cellular component
Evidence codes: IBA biological aspect of ancestor; IEA electronic annotation

Genes annotated directly (2):
- ITGB1 (integrin subunit beta 1): part of, IEA
- ITGA6 (integrin subunit alpha 6): part of, IBA; IEA
